Disease: congenital generalized lipodystrophy type 4
Species: Rattus norvegicus
Database: Rat Genome Database disease ontology annotations
Description: A congenital generalized lipodystrophy that has material basis in an autosomal recessive mutation of CAVIN1 on chromosome 17q21.2.
Identifier: DOID:0111138
Synonyms: Berardinelli-Seip congenital lipodystrophy type 4, with muscular dystrophy; BSCL4; CGL4; GCL4; generalised congenital lipodystrophy type 4; generalised congenital lipodystrophy with myopathy
Parent terms: is a congenital generalized lipodystrophy
Evidence codes: ISO sequence orthology; ISS sequence or structural similarity

Genes annotated directly (1):
- Cavin1 (caveolae associated protein 1): ISO from CTD; ISO from OMIM; ISO from ClinVar PMID:20300641; 1 more
